# induction of positive chemotaxis

Organism: Xenopus tropicalis
Source: Gene Ontology annotations
Aspect: biological process
Evidence codes: IBA biological aspect of ancestor; IEA electronic annotation

Any process that initiates the directed movement of a motile cell or organism towards a higher concentration in a concentration gradient of a specific chemical.

Genes annotated directly (4):
- il16 (interleukin 16): acts upstream of or within, IEA
- vegfb (vascular endothelial growth factor B): involved in, IBA
- vegfd (vascular endothelial growth factor D): involved in, IBA
- vegfa (vascular endothelial growth factor A): involved in, IBA

Identifier: GO:0050930
Parent terms: is a positive regulation of positive chemotaxis
